Organism: Homo sapiens
Source: GeneSigDB
Tissue: Testicular
Study organism: Human
Platform: OPERON_HUMANv2
Source paper: PMID 17711579, Table2a1

Genes (24):
- FNDC3B (fibronectin type III domain containing 3B)
- MTMR3 (myotubularin related protein 3)
- MIER3 (MIER family member 3)
- MARCHF8 (membrane associated ring-CH-type finger 8)
- RUNX1 (RUNX family transcription factor 1)
- MNT (MAX network transcriptional repressor)
- NTN4 (netrin 4)
- PPP3R1 (protein phosphatase 3 regulatory subunit B, alpha)
- GATAD2B (GATA zinc finger domain containing 2B)
- PURB (purine rich element binding protein B)
- ESR1 (estrogen receptor 1)
- RAB11FIP1 (RAB11 family interacting protein 1)
- KLF12 (KLF transcription factor 12)
- PLEKHM1 (pleckstrin homology and RUN domain containing M1)
- MBNL2 (muscleblind like splicing regulator 2)
- RAB6C (RAB6C, member RAS oncogene family)
- MYCN (MYCN proto-oncogene, bHLH transcription factor)
- RGL1 (ral guanine nucleotide dissociation stimulator like 1)
- TAOK2 (TAO kinase 2)
- MKRN1 (makorin ring finger protein 1)
- AEBP2 (AE binding protein 2)
- LEFTY2 (left-right determination factor 2)
- RABGAP1 (RAB GTPase activating protein 1)
- ATXN1 (ataxin 1)

Signature: Testicular_Duale07_24genes
Table 2: List of SAM-identified genes (n = 40) predicted as target for hsa-mir-372 and 373; A) 24 miR-372&373 target genes that are up-regulated in TGCT cells and down-regulated in HCT116 cells
